Organism: Danio rerio
Source: FishEnrichr library Phenotype GeneRIF
Set type: genes linked to the term through PubMed papers that mention both

Genes (11):
- akt1 (AKT serine/threonine kinase 1)
- bptf (bromodomain PHD finger transcription factor)
- 192346
- bmper (BMP binding endothelial regulator)
- map1b (microtubule-associated protein 1B)
- cxcr4a (C-X-C motif chemokine receptor 4a)
- bmp2b (bone morphogenetic protein 2b)
- enc3 (ectodermal-neural cortex 3)
- fgf1a (fibroblast growth factor 1a)
- tgfb2 (transforming growth factor, beta 2)
- smad2 (SMAD family member 2)

Gene list: non neural ectoderm
